# BCL2L1

Organism: Homo sapiens
Source: Harmonizome dataset Pathway Commons Protein-Protein Interactions
Set type: interacting protein
Association: protein-protein associations from low-throughput or high-throughput protein-protein interaction data
Measurement: association by data aggregation

BCL2-like 1. The protein encoded by this gene belongs to the BCL-2 protein family. BCL-2 family members form hetero- or homodimers and act as anti- or pro-apoptotic regulators that are involved in a wide variety of cellular activities. The proteins encoded by this gene are located at the outer mitochondrial membrane, and have been shown to regulate outer mitochondrial membrane channel (VDAC) opening. VDAC regulates mitochondrial membrane potential, and thus controls the production of reactive oxygen species and release of cytochrome C by mitochondria, both of which are the potent inducers of cell apoptosis. Two alternatively spliced transcript variants, which encode distinct isoforms, have been reported. The longer isoform acts as an apoptotic inhibitor and the shorter form acts as an apoptotic activator. [provided by RefSeq, Jul 2008] (NCBI Entrez Gene Database, 598)

Genes (110):
CREB3, DYNLRB1, PRKN, METTL23, BCL2L2-PABPN1, MAPK8, CASP9, CRYAB, BCL2, PLD3, MTOR, BCL2L12, MAPK3, BAD, ITPR3, RTN4, CAPN1, SPNS1, HNF4A, DYNLL1, RAD9A, ZFYVE1, ATXN3, RTN1, MCL1,
BCL2L14, ANTXR1, IRS1, GSK3B, PARK7, UHRF2, ZNF219, CASP1, DNM1L, UBR1, CLU, FKBP8, BNIPL, BCL2L10, DOCK7, APAF1, MAPKAPK2, SIVA1, MAPK14, PTN, TPT1, GSK3A, VDAC1, AVEN, TP53,
BNIP1, ACTB, SNCA, PDIA4, ABL1, PPHLN1, ZHX1, BECN1, TMBIM6, MAPK1, PPP1CA, BCAP31, BMF, BID, TLE1, PGAM5, PPP1CC, BFAR, BCLAF1, AIFM1, NLRP1, UBC, BAK1, KEAP1, PMAIP1,
GLOD4, BAG1, TP53BP2, RAF1, PYCARD, BAX, PLK1, ITPR1, IRS2, CYCS, VRK2, MAPK9, MOAP1, CRYAA, LARP1, FBP1, BNIP3, RBM5, PSEN2, BNIP3L, CASP8, PSEN1, IKZF3, BCL2L11, PLK3,
PRKACA, ITPR2, CFLAR, BLID, HRK, AKT1, PINK1, BBC3, BLK, BIK

Link: http://www.ncbi.nlm.nih.gov/gene/598
